Gene list: SK-MEL-24
Species: Homo sapiens
Database: Enrichr library DepMap CRISPR GeneDependency CellLines 2023
Set type: genes whose CRISPR knockout reduces the fitness of a cancer cell line
Resource: https://depmap.org/

Genes (304):
ACHE, ADRM1, ADSS2, AGAP9, ANKRD11, ANKRD52, AQP7, ARHGAP11A, ARID2, ARL4D, ARPC2, ASCC3, ATG3, ATG9A, ATP5MC1, ATXN10, BAP1, BRAF, BRD2, C3orf38, CACNA1G, CAD, CAND1, CARM1, CASC3,
CCNT1, CCS, CDC42SE1, CDK6, CEP350, CEP85, CFDP1, CHKA, CHMP1A, CIT, CKS2, CLK2, CNOT11, CNOT2, CNOT4, COASY, COIL, COP1, COQ5, COX6B1, CSDE1, CTDNEP1, CUL2, CYB5R4, DDA1,
DDN, DET1, DICER1, DNAJA1, DPM3, DROSHA, DUSP4, DUSP6, EDC4, EEFSEC, EGLN1, EIF2AK4, EIF5AL1, ELAVL1, ENO1, EPG5, EPOP, EXOC8, FADD, FCHO2, FERMT2, FIBP, FIG4, FOXM1, FPGS,
G6PD, GCN1, GJA3, GLRX3, GLRX5, GLUL, GOLGA6B, GOT2, GPATCH1, GPATCH8, GPI, GPT2, GSDMA, H3C11, HCFC1R1, HNRNPA0, HNRNPA1L2, HOXC9, HPRT1, HSP90AA1, HSP90AB1, IDH3A, ILK, INHBE, INTS15,
IPPK, ISCA1, IST1, ITGAV, ITM2B, JAZF1, JUND, KATNB1, KCTD10, KDELR2, KEAP1, KHDC4, KLHL11, KMT2B, KMT2C, KMT5B, KRAS, KRT18, KRTAP4-3, KRTAP9-6, LARP6, LCE1B, LCMT1, LENG1, LGALS9,
LGALS9B, LIAS, LIF, LMNA, LRRC37A3, LSM14A, LYSET, MANF, MARK2, MATR3, MED7, MIMS1, MON2, MPC2, MRPS15, MRPS27, MSI2, MTF1, MYG1, MYL4, MZT2A, NAA30, NAA35, NAMPT, NDE1,
NDUFA13, NDUFA2, NDUFA6, NDUFA8, NDUFB4, NDUFB8, NDUFS1, NDUFS2, NDUFS7, NDUFV1, NDUFV2, NFRKB, NFU1, NFYA, NIPBL, NMNAT1, NPEPPS, NR2C2AP, NSMCE2, NUDT16L1, NXT1, OR4C46, OR4K1, OR6C6, OR7G2,
PAXIP1, PC, PCNP, PDCD10, PDCL, PDPR, PDZD4, PDZK1, PEA15, PGM3, PHC1, PHF12, PHF23, PIK3R4, PLEKHM1, PNISR, POGZ, POTEH, PPCDC, PPCS, PPM1G, PPME1, PPP6C, PPP6R3, PRAMEF18,
PRCC, PRRC2A, PRUNE1, PSMG1, PSTK, PTK2, PTMS, PTTG1, PXN, PYM1, RAB7A, RAPGEFL1, RB1CC1, RBM10, RBSN, RCE1, RCOR2, RELA, RFK, RGPD4, RHBDF1, RNF123, RNF40, RPRD1B, SCNM1,
SDHAF2, SDHB, SEPHS2, SEPSECS, SLC1A5, SLC25A38, SLC38A2, SLC4A5, SLC7A5, SMARCA4, SMS, SNRPA, SOCS5, SOX10, SOX9, SPAG5, SPNS1, SRRM2, STK40, STX4, STXBP3, TACC3, TBC1D10C, TEAD1, THAP5,
TIMM8A, TIPRL, TLN1, TMEM101, TMEM165, TMEM80, TMSB10, TNPO1, TNS3, TOX4, TRIR, TSC1, TSC2, TSEN34, TSPYL5, TTC14, TUSC2, TWF1, TXNDC17, TXNRD1, UAP1, UBA5, UBA6, UBAP2L, UBB,
UBE2G2, UBE2Z, UFC1, UFM1, UMPS, UQCR11, UQCRQ, UXS1, VAC14, VCL, VOPP1, VPS16, VPS36, VPS45, VPS4A, WAC, WAPL, WDR73, WWTR1, ZFC3H1, ZFP36L2, ZFX, ZMYND8, ZNF217, ZNF273,
ZNF468, ZNF687, ZNF827, ZNRD2
